GO0034389 lipid particle organization
Homo sapiens, miEAA, miRWalk GO mature

microRNAs (8):
- hsa-let-7b-5p
- hsa-miR-18a-3p
- hsa-miR-24-3p
- hsa-miR-30a-5p
- hsa-miR-373-3p
- hsa-miR-615-3p
- hsa-miR-877-5p
- hsa-miR-92a-3p
